Effects of PIP2 hydrolysis
Homo sapiens, Harmonizome dataset Reactome Pathways 2014

Link: http://www.reactome.org/PathwayBrowser/#/R-HSA-114508
Set type: pathway

Genes (25):
- DAGLA (diacylglycerol lipase alpha)
- DAGLB (diacylglycerol lipase beta)
- DGKA (diacylglycerol kinase alpha)
- DGKB (diacylglycerol kinase beta)
- DGKD (diacylglycerol kinase delta)
- DGKE (diacylglycerol kinase epsilon)
- DGKG (diacylglycerol kinase gamma)
- DGKH (diacylglycerol kinase eta)
- DGKI (diacylglycerol kinase iota)
- DGKK (diacylglycerol kinase kappa)
- DGKQ (diacylglycerol kinase theta)
- DGKZ (diacylglycerol kinase zeta)
- ITPR1 (inositol 1,4,5-trisphosphate receptor type 1)
- ITPR2 (inositol 1,4,5-trisphosphate receptor type 2)
- ITPR3 (inositol 1,4,5-trisphosphate receptor type 3)
- MGLL (monoglyceride lipase)
- PRKCD (protein kinase C delta)
- PRKCE (protein kinase C epsilon)
- PRKCH (protein kinase C eta)
- PRKCQ (protein kinase C theta)
- RASGRP1 (RAS guanyl releasing protein 1)
- RASGRP2 (RAS guanyl releasing protein 2)
- TRPC3 (transient receptor potential cation channel subfamily C member 3)
- TRPC6 (transient receptor potential cation channel subfamily C member 6)
- TRPC7 (transient receptor potential cation channel subfamily C member 7)
